Kinase: TYRO3 (TYRO3 protein tyrosine kinase)
Species: Homo sapiens
Database: PTMsigDB
Category: kinase substrate sites from in vitro kinase-to-phosphosite screens

Substrates and sites (85):
- ACBD3 (acyl-CoA binding domain containing 3): Y492
- ACO2 (aconitase 2): Y42; Y45
- ADD3 (adducin 3): Y389
- AMPD2 (adenosine monophosphate deaminase 2): Y116
- ANXA2 (annexin A2): Y30
- ARHGEF10 (Rho guanine nucleotide exchange factor 10): Y1244
- ATP2B1 (ATPase plasma membrane Ca2+ transporting 1): Y1093
- ATP5F1B (ATP synthase F1 subunit beta): Y418
- BAIAP2L1 (BAR/IMD domain containing adaptor protein 2 like 1): Y380
- CAMSAP2 (calmodulin regulated spectrin associated protein family member 2): Y634
- CAND1 (cullin associated and neddylation dissociated 1): Y6
- CAP1 (cyclase associated actin cytoskeleton regulatory protein 1): Y43
- CAPZB (capping actin protein of muscle Z-line subunit beta): Y232
- CCDC86 (coiled-coil domain containing 86): Y109
- CCT4 (chaperonin containing TCP1 subunit 4): Y449
- CHMP5 (charged multivesicular body protein 5): Y94
- CPD (carboxypeptidase D): Y1129
- DBN1 (drebrin 1): Y163
- DNAJA2 (DnaJ heat shock protein family (Hsp40) member A2): Y54
- EIF3C (eukaryotic translation initiation factor 3 subunit C): Y148
- EIF3L (eukaryotic translation initiation factor 3 subunit L): Y36
- EIF5A (eukaryotic translation initiation factor 5A): Y69
- EML4 (EMAP like 4): Y226
- FASN (fatty acid synthase): Y1047
- H2BC13 (H2B clustered histone 13): Y38
- H2BC21 (H2B clustered histone 21): Y38
- H3-5 (H3.5 histone): Y41
- HDLBP (high density lipoprotein binding protein): Y358
- HMGB1 (high mobility group box 1): Y16
- HNRNPM (heterogeneous nuclear ribonucleoprotein M): Y64
- HNRNPU (heterogeneous nuclear ribonucleoprotein U): Y506
- HNRNPUL1 (heterogeneous nuclear ribonucleoprotein U like 1): Y68
- HSP90B1 (heat shock protein 90 beta family member 1): Y677
- ITGB1 (integrin subunit beta 1): Y783
- LDHA (lactate dehydrogenase A): Y10
- MSN (moesin): Y116
- MTPN (myotrophin): Y21
- MYH9 (myosin heavy chain 9): Y190; Y193
- NOP58 (NOP58 ribonucleoprotein): Y428
- O15320-8: Y439
- OTUD4 (OTU deubiquitinase 4): Y373
- P0DMV8-2: Y556
- PALLD (palladin, cytoskeletal associated protein): Y1348
- PDLIM1 (PDZ and LIM domain 1): Y306
- PGAM1 (phosphoglycerate mutase 1): Y92
- POLR2B (RNA polymerase II subunit B): Y845
- PPIA (peptidylprolyl isomerase A): Y79
- PPP1R11 (protein phosphatase 1 regulatory inhibitor subunit 11): Y64
- PPP2R5D (protein phosphatase 2 regulatory subunit B'delta): Y548
- PRRC2C (proline rich coiled-coil 2C): Y164
- PSMB5 (proteasome 20S subunit beta 5): Y133
- PSMC5 (proteasome 26S subunit, ATPase 5): Y113
- PSMD9 (proteasome 26S subunit, non-ATPase 9): Y41
- PXN (paxillin): Y88
- RAB7A (RAB7A, member RAS oncogene family): Y183
- RBM17 (RNA binding motif protein 17): Y214
- RCC2 (regulator of chromosome condensation 2): Y276; Y283
- RFC2 (replication factor C subunit 2): Y34
- RHOA (ras homolog family member A): Y34
- RPAP3 (RNA polymerase II associated protein 3): Y90
- RPL13A (ribosomal protein L13a): Y71
- RPL27A (ribosomal protein L27a): Y52
- RPL4 (ribosomal protein L4): Y264
- RPL7 (ribosomal protein L7): Y139
- RPS26 (ribosomal protein S26): Y62
- SAP30BP (SAP30 binding protein): Y149
- SEC16A (SEC16 homolog A, endoplasmic reticulum export factor): Y311
- SLC1A5 (solute carrier family 1 member 5): Y296
- SMG9 (SMG9 nonsense mediated mRNA decay factor): Y147
- SNRNP70 (small nuclear ribonucleoprotein U1 subunit 70): Y146; Y219
- SPTBN1 (spectrin beta, non-erythrocytic 1): Y2039; Y777
- SPTLC2 (serine palmitoyltransferase long chain base subunit 2): Y557
- SRRM2 (serine/arginine repetitive matrix 2): Y1049
- SUGT1 (SGT1 assembly cochaperone of MIS12 kinetochore complex): Y251
- TBL1XR1 (TBL1X/Y related 1): Y446
- TFG (trafficking from ER to golgi regulator): Y388; Y395
- TFRC (transferrin receptor): Y20
- TJP1 (tight junction protein 1): Y1281
- TKT (transketolase): Y4
- TXNRD1 (thioredoxin reductase 1): Y163
- TYRO3 (TYRO3 protein tyrosine kinase): Y849
- UPF1 (UPF1 RNA helicase and ATPase): Y1107; Y947
- USO1 (USO1 vesicle transport factor): Y655
- VIM (vimentin): Y117
- WARS1 (tryptophanyl-tRNA synthetase 1): Y316
